# miR-23b

Organism: Homo sapiens
Source: miRecords validated targets

Validated targets (1):
- NOTCH1 (notch receptor 1): PMID 17150773
